# hsa-miR-199a-3p

Organism: Homo sapiens
Source: ENCORI (starBase), predicted sites supported by Argonaute CLIP-seq

Targets (1169):
ATP2C1 AL135905.2 PTPN2 ABI3BP HSDL1 FZD6 NHSL3 CTDSPL TAF7 BMP2 NKAPD1 ARFGEF1 USP36 AVPI1 SERINC3 MEAK7 PCGF5 NHLRC2 MSN NECTIN1 SSR3 ACVR1C FADS2 CAPZA1 TAOK1
MICOS10 BET1L PIP4K2A PBK GMCL1 MDH2 ZBTB18 MAP1B IGFBP5 NID2 CALM1 ANKRD52 ARHGEF2 VEGFA LGMN TMEM87A NLK CALCRL ARL6IP5 GOLIM4 SLC39A10 PROX1 PDS5B KCNK1 CHKA
ZBTB20 RLIM ARHGEF12 LPIN1 PHB1 CCND1 RNF111 WHAMM LATS2 PSMD12 ELK4 RAD9A ATP5MC1 UBE4A ZNF638 PRRX1 ETNK1 YOD1 STARD4 OSBPL9 GOLGA4 CHMP7 PDE7A MLLT11 DARS1
SYT4 DELE1 VOPP1 SNX16 IMP3 EIF3J ENOX2 MAN2A1 CDK6 DNMT3A PTP4A1 FBXO46 PLCG1 SPATA2 PSMA6 CAPZA2 CHMP2B CITED2 PRPF38B RORA ZMYM2 ZBTB6 NFIB SIKE1 ITGA3
CENPF ANKRD13C AFAP1 ZNF532 BACH1 AURKA WDR7 TET2 WAPL F11R TMEM123 IKZF2 GRIN3A KDM6A FOXF1 RAP2A LIN28B TRIM22 RGMB CETN3 POM121 TRAPPC10 ACVR2B ARPC2 RGS4
TRA2B SYNGR2 NFAT5 INPP5F SERPINE2 CHD7 NACC1 STAT1 RNF141 SOX5 GTF2A1 F3 CMIP PPP2R5A PTCH1 TES ACBD5 RASSF3 ORC4 MAPK1 PCDH18 ARL2 ZBTB33 TULP4 FILIP1
FAM199X NECTIN2 SCD SUMF1 BTG2 DCBLD2 SLC20A1 RALA GFOD1 EFCAB14 REXO4 SLC7A1 SRP19 SC5D UFM1 LONP2 SUZ12 MEF2A SLC25A23 NDRG1 PPP2R2A SLC30A9 VAMP3 CXCL10 RUNX1
SRSF1 PI4K2B FCHSD2 AHI1 MAFK MBD6 ZNF746 PGAP2 RASGEF1A LNPK LRRC8D FLVCR1 NKTR UCK2 MBNL1 NAA25 NEFL ARL6IP1 POLR3G CNOT1 XRN2 ARRDC3 AL136295.4 RPL15 API5
NUTF2 AAK1 XPO7 PFKFB4 LSS ZNF106 PAK4 GLCE UGCG CHD3 SLC25A13 PMAIP1 CHST3 MYO10 CALU SNRNP48 WWTR1 SOS2 DLG3 MAP3K1 KDM3A TGIF1 TMEM245 KMT2D IRF2BP1
DYNLL2 PRPF40A NR1D2 AGL KLHL6 CEP85L CDS1 PLEKHH1 TRIM4 CCDC88A CDV3 RPUSD1 AHRR MECP2 TERF1 MSI2 PON2 CREBZF SAR1A AP3B1 CELF1 PTPRG CHL1 SGCB SLC38A2
STK40 MATR3 MPDZ TMOD2 ONECUT2 SOCS4 MAP4 SLC45A3 ZNF711 AAGAB TSPAN14 SRGAP2 B4GALT1 SNAP91 TJP1 TACC1 E2F3 LCOR TANC1 AKT2 MRPL16 VPS37C LBR VANGL1 TRIM33
CYB5R4 LCLAT1 ARF3 STMN1 BNIP3 CRKL SP6 DHCR24 PIK3CB TUBGCP5 ZNHIT6 ZNF710 CEP350 FAM217B STAU1 FNBP1 FST TMEM170A OAS2 UBAP2L FAM120AOS ZNF184 MAPK11 RNF144B HEG1
RNF114 SERINC1 PTPN3 XYLB IDI1 DEPDC1 MBD2 EDA FOXO1 DCTN4 AC026464.6 DENND11 VPS33A FKBP10 ZIC5 GPAT3 PPP4R2 ACVR2A HK1 EED KRR1 FNDC3A AC008575.1 AGPAT3 SZRD1
AKIRIN1 DORIP1 SRD5A1 ADRB1 CCDC43 AL121594.1 GALNT2 AC005192.1 KCMF1 GASK1B RIMOC1 KIAA1549 NET1 RAPH1 SYT1 DGCR2 NUMB NEO1 TXNIP C9orf40 BAG4 TTC14 ASPA FOS ITGB8
RALGAPB JADE3 CLIC4 DUS4L-BCAP29 SLC2A3 GFPT2 INO80D ECHDC1 FAM53C TMEM161B DOCK3 CCNT2 DCLK1 ATAD1 EDARADD UBE2W AKAP11 DAB2 RRM2B G3BP2 SDC4 MDFIC IFRD1 RHOQ SLC71A2
MGAT4A SLC25A36 RAB11FIP5 NR3C1 SLC16A1 SESN3 PGAM1 H2AZ2 TAB2 NIN SUPT16H DPF3 PDP2 DSCC1 MCOLN2 YIPF5 ZNF217 SASS6 NACC2 NCOA1 NOTCH2 SHOC2 MESD STX16 PRLR
SPIN4 PRP4K SNUPN EIF2S1 NRIP1 SPTY2D1 U2SURP LIF TNRC6B ROCK2 PPP2R1B ZBTB10 BCL2L11 RGL1 PDE5A FGF2 APMAP ZNF567 TTYH3 PIK3IP1 AGRN IDS COQ8A FLOT2 AKT3
PDF CXADR E2F7 SCOC MCFD2 SETD5 KLHL24 SPRYD4 LMTK2 DAZAP2 SRSF11 DEPDC1B VMA21 PPIL1 MEF2D REEP5 GIT1 HGS PIGM FDX1 TOMM20 FXR1 SYNJ2BP LRP8 SLC35D1
CNEP1R1 AGFG1 AASDHPPT PSMD5 KPNA6 MACROH2A1 SLC38A12 GALNT1 TK1 ANKRD17 ZNF141 CDC42SE1 CARD8 SRXN1 DIMT1 HSPD1 EFHD2 TTN CRYBG1 STAM HHIP SEL1L DDIAS PNRC1 CCSAP
ALDH9A1 UXS1 RYR2 SEC62 FAM171A1 JCAD TM9SF1 CYSTM1 MAP3K11 USP31 VTI1A ELMOD1 PTPRU GOPC ST14 PHF12 EML4 PHKA1 CREBRF RIMKLB EPG5 PHLPP2 SORBS2 THBS1 TMEM129
SCAF11 FNBP1L SLC46A1 PPARA PAIP1 DAG1 UBE2H ESYT1 FUBP1 DCAF12 LRRC17 TRIM37 VAPA PRKACB SNN REL LMO3 ORMDL1 CELSR2 PAQR9 MAP2K3 ZNF605 HOXB2 CEBPA UNC119B
TRIM71 GSK3B PTPN4 GJC1 EHD2 EPDR1 PUM1 IREB2 UBAP2 TENT4B EIF1AD ARHGEF6 NEDD4 ZNF623 ZBTB4 ADIPOR2 STIMATE ZFHX4 EDEM3 CC2D1B KDM5B GAN PADI2 POLR3F KLHL28
SIAH2 HAT1 UBE2V1 UBE3A TMSB4X CMBL ARL4C NOVA1 ACTG1 CAMK1D KLHL3 CALD1 FKBP5 TBL1XR1 PLEKHA5 PRC1 GPBP1L1 MAP1LC3B CDC14A EGR1 TEX2 SLC20A2 RPL28 DOLPP1 ZNF254
LRRFIP1 NABP1 PATL1 HTRA3 SHARPIN PCBP4 BZW1 RNGTT WSB1 POU2F1 COLGALT1 CEP55 CEBPG FADS1 RCAN3 ALX4 P3H1 ELN FAM241A ADAR PIGB TBC1D14 XBP1 CALM2 ANKRD1
COL4A5 LYPLA1 MPHOSPH6 SIRPA DIAPH1 CACYBP RAB5C ACOX1 ERAP1 PALM2AKAP2 USP25 NDEL1 TIA1 LRRC58 ANKFY1 TMED5 QKI OAS3 PDE8A ELAVL2 POFUT2 CLOCK CSNK1A1 ZNF260 SRSF2
LEPROTL1 ST6GAL1 SH3GLB1 MASP1 TGIF2 CLASP2 PPP1R9B LMAN2 ADGRG6 CPEB4 LSM8 KREMEN1 FAM222A ELOVL4 MAML1 PPM1L SUB1 UNC13C MAFG PLAG1 AMER1 PRRG4 BCAT1 LIPA PLXNA3
USP10 STIM2 CRIM1 ZC3H6 PSAT1 C1orf198 MAP3K4 CAD CISH PSMD10 SBNO1 ABI1 MAP2K4 MAP2K1 RHOG ARL15 MIEF1 GOLT1B SLC38A1 ASB1 ABCA1 GNAS CTCF ENTPD6 CARM1
ZKSCAN1 KCTD12 NDUFV3 TP53INP1 TNPO1 SETD7 ARRDC4 BET1 PHYHIPL PPP1R12A CLN6 ANKRD50 PTPRF SEMA3A CLIP1 NFE2L2 RC3H1 KIDINS220 PDCD7 SINHCAF HEPACAM MAGEF1 RABGGTB CELF2 SKAP2
PDCD1LG2 COG8 HYOU1 NEDD8 COPS2 PGRMC2 ZNF207 MLLT6 RRAS2 CBFB MAPK4 NUS1 LOX RASGRP1 RAP2B ZDHHC17 PEDS1-UBE2V1 LZTS3 ZEB1 KIN UBE2N RBM47 MRPS7 H2AC11 SKI
NTN4 ST8SIA3 DNAAF9 RAD23B SLMAP SGPL1 PALS1 ZNF74 PLXNA2 POLR2G SLC7A6 RNF14 TRUB1 DYRK1A KDM3B MRPS25 TNKS STK11 YWHAE ITSN1 ZNF703 AEBP2 DCP2 CIAO2A BTBD7
TWSG1 ATRX EREG HIF1A GNA12 MAST3 ATXN1 KIAA0319L PPP3R1 UNKL MYSM1 ATP1B2 BBX LLPH POLE3 DVL3 TMBIM1 FAM234A CREBL2 SRPK1 GSE1 WNK1 RNF125 DMAC2 SMAD5
PSMA4 PPP4C WWC1 BAZ2B CD2AP PTAR1 ZHX1 EPAS1 SYPL1 TEAD1 LZTFL1 YWHAZ LSM5 TRIM24 SNX27 MTF2 ADD1 SH3PXD2B CLDND1 SCN9A DUSP5 ACTR2 FLRT3 AFF4 MRPL12
FKTN SUMO3 SH3PXD2A CHP1 ITPK1 SPRING1 CUX1 NUP155 PAQR3 COX18 NUMA1 RAP1B C6orf62 PIK3R1 SP1 MAPK8 LMO4 NCOA4 RORB DUSP3 TRIM29 IGF2BP1 SRD5A3 BRWD3 SNAP47
PHF6 EIF4E LIN54 SPRED1 KIF5B TMEM106B GRHL1 CCL22 GOLGB1 FRY CTTNBP2NL NRP2 ITGA8 ATP1B1 NUCB1 NCOA5 RNF216 SOWAHC NCOA7 PNMA2 WDR36 ATP5PB DESI2 TADA2B MAGED1
AC068831.6 CHORDC1 TNFAIP1 SEPTIN3 WDR91 TNFRSF11B STC2 PKM HDGF CHTF8 ARHGAP18 TLNRD1 TNFRSF10D ZNF81 ZFP36L2 TSPAN1 CTH RBM6 RAB27B YWHAG PTGES3 GPRASP1 ZNF37A MAX NUP210
SLC9A2 MTFR1L PANK3 RGS16 ARHGAP5 CHML DDAH1 ELL2 BCAR3 KTN1 CHGB SIPA1L3 BCAP29 KIAA1549L LMBRD1 TPP1 LYSET RHOT1 SLC24A2 RAP1GAP2 VEZF1 FHIP2A AXL FAM53B ITGA5
ZCCHC17 AL136295.1 NUFIP2 RAB35 HLA-B LETMD1 TMX1 MLF2 TEX261 NECAB1 CDC42BPA TMEM248 PRDX1 FBXL5 LTBR ZDHHC21 CBR4 BOD1L1 ZNF382 CCND2 ABL2 ITCH EEF2K PAWR HIPK3
RERE PGK1 SLC7A11 SYN2 NPTX1 PPHLN1 GALNT7 HNRNPA3 TMEM214 CCSER2 EMCN YAP1 SEMA3C SETD2 HERC1 RAB6A TSPAN3 SLC38A9 COX10 UHMK1 MYLIP ASAP2 THRA CYRIB BLOC1S6
TXLNG PSMB2 ADGRG1 PDCD6-AHRR ILF2 HNRNPA0 SORL1 PDLIM5 KDM5A AC244197.3 E2F2 IGF1 NAPB USP7 PPP3CA ATP6V1A PSRC1 HOXA9 ITGA1 TSPYL4 RPS6KA3 RBL2 TBX3 GNG12 CD46
POFUT3 ARHGAP29 CSRP2 PCDH17 AL391628.1 MTUS1 TMEM185B GNL3L PANX1 DLG1 MAPK1IP1L PSIP1 NT5DC3 TRIM56 BTRC ZC3HAV1 DLX2 SERTAD2 WSB2 RNF139 SCARB2 SPTLC2 MMP2 PTPRB TATDN3
ATF3 RBM23 SRRM2 AKAP9 MAN1A2 TBK1 LPGAT1 PDGFB FBXW11 LONRF3 STMN3 POLR2K CPD ERO1A DKK3 GOLGA8A TFPI HMGN4 AMOTL2 PEG10 AGPAT5 IFFO2 PGM3 RREB1 HVCN1
RBM25 AL121758.1 ZFYVE21 GMFB SLITRK5 SMARCD1 TGFBR3 EMC1 NUDT12 PPP2R5D DNAJB9 SIRT1 DLAT WDTC1 PRPS1 SCP2 RNF19A SON NR2C2 MAPKAPK2 FGFR1OP2 C6orf89 NR6A1 PRRC2C GOLGA1
GGA3 GOLGA8B RAB8B BMP2K OTUD6B SLC7A5 DDIT4 NTN1 SYNJ1 CLCN3 ANKRD46 CBL PURA STARD7 ASAP1 KTI12 MTHFD2 DNAJC5 FOXQ1 VLDLR NSD2 LUC7L3 ERLEC1 BCL2L13 MKRN1
CCND3 KMT2A AMOT C1orf21 TBC1D4 ARID1A RFX7 CNOT7 DERPC ADSS2 RABEP1 KDSR PTPRJ CSNK1G1 ZNF587 ISOC1 DPAGT1 LIN7C CD151 ZNF614 ABCE1 ADARB1 DERL1 CDK12 BEND7
PSD3 CD59 CREB5 MSANTD4 ACSL4 ZBTB21 SLC30A1 ANTXR2 PHF20L1 NCBP2 MCL1 ZNF100 TUSC2 RCAN1 FBXO45 EDEM1 FN1 ABLIM3 HDIP1 CDK17 SIK2 MARK2 PHLDA1 FAM13A GULP1
TOP1 LRATD2 ITPRID2 TMEM33 PDE12 XPNPEP3 MAPRE1 MAGT1 CD44 ID4 CAMKK2 WDR37 SLC4A7 NFIA AMOTL1 APLP2 VAT1 SGMS2 DDIT3 KIF3A TSC22D3 ALDH4A1 UBQLN1 CRNKL1 DHX8
ZNF721 INTS2 CDC50A DDI2 ATP5MJ TSPAN6 CDK5R1 ADD3 KDM4B SEC13 RPUSD4 PPM1K NSD1 CFL2 WEE1 CD47 CXXC5 TFAM CERS2
